# Phagocytic vesicle membrane

Organism: Homo sapiens
Source: Enrichr library Jensen COMPARTMENTS
Set type: proteins located in a subcellular compartment
Resource: http://compartments.jensenlab.org/

Genes (57):
ANXA3, ATG12, ATG5, ATP6V0A1, ATP6V0A2, ATP6V0A4, ATP6V0B, ATP6V0C, ATP6V0D1, ATP6V0D2, ATP6V0E1, ATP6V0E2, B2M, CORO1A, CYBA, CYBB, DMBT1, DNM2, HLA-A, HLA-B, HLA-C, HLA-E, HLA-F, HLA-G, INPP5B,
IRGM, LAMP1, LAMP2, OCRL, PIK3C3, PIK3R4, RAB10, RAB11B, RAB11FIP1, RAB20, RAB22A, RAB23, RAB31, RAB32, RAB38, RAB39A, RAB43, RAB5A, RAB7A, RAB8A, RAB8B, RAB9A, RAB9B, RAC2, RILP,
SLC11A1, SYT7, TCIRG1, TLR1, TLR2, TLR6, VAMP7
